Organism: Homo sapiens
Source: Enrichr library huMAP
Set type: proteins that physically interact with the named protein or belong to its complex
Resource: http://proteincomplexes.org/

Genes (60):
SURF6, NOP53, DDX24, CCDC86, MYBBP1A, CHLSN, KNOP1, DKC1, ZC3HAV1, RRP8, NSA2, HP1BP3, STAU1, ZBTB24, TENT4B, BOP1, BRIX1, PES1, PAK1IP1, FYTTD1, POP1, ZNF512, RPL13A, FTSJ3, RPL7L1,
REXO4, CCDC137, DDX56, MYEF2, RRS1, NIFK, RPF2, GTPBP4, GLYR1, GZF1, LLPH, ZNF771, DDX50, DHX30, GNL2, NOP16, KRI1, DDX27, NOL12, NSD2, RPL15, NVL, PPAN, TTF1, RPS13,
RBM34, RPL17, NKRF, EBNA1BP2, RSL1D1, GNL3, NOC3L, RRP15, RBM28, DDX31

Set: ZNF668
